Organism: Homo sapiens
Source: ChEA3 tissue library, liver
Content: genes co-expressed with the factor in samples of this tissue

Co-expressed genes (300):
ARHGEF4, WNT9A, SAPCD2, DMBX1, IGFL1P1, FTH1, WNT7B, MGAT5B, MCIDAS, CYSRT1, ZP3, HCN2, KRT80, ITPR3, CHST3, CALHM3, MYO10, EVPL, KLK14, NRARP, HOXC13, HOXC11, TOR4A, ESYT3, RHOV,
FOXE1, EIF1P4, FAM81A, LFNG, JAG2, SFN, DLX4, ANXA11, KIAA1549, KREMEN2, KLK5, NHSL3, SLC60A1, FOXL2, FOXC1, CAMSAP1, EEIG1, VDR, ZBED10P, RNF223, GBX2, ATP2C2, SPNS2, ST14, SH3GL2,
COL6A4P1, LRP8, MACC1, UBE2H, PAX7, DPY19L2P5, BCL9L, CTD-2105E13.6, DMRTA2, MUC20, TEX36, KCNJ12, SBK3, FOXM1, TMPRSS13, CUZD1, FOXL2NB, DUSP4, MGAT5, TRIP13, DMPK, WFS1, MUCL3, CABP7, ARHGAP39,
LRRC15, GTF2IRD1, SLC7A5, IGFL1, KLK12, SET, C6orf15, MT4, CRHR1, FBXL16, SPRR1A, PRRC2B, HOXC10, GPR156, RP11-1223D19.6, SCGB1D1, KRT7, CCT5, BEGAIN, FGD6, GRB7, DUSP7, IL2RA, TCF3, LAMB3,
TNNT2, B3GNT3, HOXC9, CELA3A, PADI6, KRTAP4-3, GRIN1, USP54, PDXK, S100A2, ITGA6, NCOR2, KRTAP9-8, LRFN4, TGFBRAP1, AGRN, KRTAP9-3, IRAK1, CEP72, NEK11, ELFN2, EEF1A2, NGB, PRSS22, KCNA10,
RNF39, SPMAP2, ANKRD2, PLAU, SCN5A, SLC28A3, SECTM1, LLNLR-271C9.1, CDC6, RP11-465B22.3, SLC12A7, RAET1K, SLC35F3, FIBCD1, WNT10A, CTC-518B2.8, STIP1, HUWE1, CITED1, ADAM11, RP11-810P12.1, PLEC, MNX1, PGLYRP3, HOXC6,
ITGB8, CIZ1, PFKFB2, HES5, LTB, RP11-1023L17.2, SPRR4, PRSS29P, SLURP1, SNRNP200, CEP55, TCOF1, PPP1R26, RNF182, LRWD1, MUC20P1, ARTN, PLCB3, PLCD3, PLXNA1, PITX1, ABCF2, LARGE2, SLC7A1, MARK2,
UHRF1, YKT6, TEAD1, RASAL1, SLC38A1, PIERCE1, LRRC61, NCAPD2, ADAM21P1, NPTX1, FSTL3, C5orf34, EXOSC2, HOXC5, LY6K, KLK9, C2CD4C, DRC10, CLSTN1, DYNC2I2, ADGRG1, ECT2, GLIS2, NUP188, SMIM45,
MPP3, DOK7, ID3, LHX5, AVPR2, GRIN2C, GTF3C4, PMEPA1, FBXO41, CAMK2G, NSUN2, FGFBP1, MCM2, QSOX2, SFTPA2, CHRM4, ZSWIM4, NONO, UPF1, YBX1, OR10H1, KCNQ4, TRABD2A, PSAP, E2F7,
JUP, ELF4, SIX2, PKM, CDR2L, NYAP2, DBF4B, GPRIN1, B3GALNT2, ZP1, DDR1, CCN5, JADE2, QSOX1, FTSJ1, INF2, TKT, SHISAL1, MLF1, SGPL1, CHD3, CACNB3, CDH24, SLCO4A1, MYO1E,
ZMYND19, RFWD3, NECTIN1, KRTAP9-9, CDK5R2, NIBAN2, ICE1, SRMS, ATP6V1C2, AC006262.11, AC069513.1, HMX3, ADCY3, RAP1GAP2, TGFB3, TFAMP1, JPH3, DROSHA, TPRN, PIERCE2, C7orf57, CRACDL, SLCO3A1, RP11-564D11.3, BCOR,
NCAPG2, LIMCH1, PODXL2, GLP2R, WWC1, PRKCI, CD55, PRICKLE3, ADAM15, OLR1, DNAJC5, KIF26A, ALPP, MAML1, PLP2, MN1, ANKRD13B, DHX37, CREG2, YWHAG, ABC13-47488600E17.1, MUC4, GRIN2D, POLR3A, PSMC3IP

Transcription factor: SIM2 (SIM bHLH transcription factor 2)
